microRNA set: neutrophil migration (GO:1990266)
Species: Homo sapiens
Database: miEAA, GO Annotations indirect mature

microRNAs (206):
hsa-miR-106a-3p hsa-miR-106a-5p hsa-miR-106b-5p hsa-miR-10a-3p hsa-miR-1200 hsa-miR-1207-5p hsa-miR-122-5p hsa-miR-1234-3p hsa-miR-1236-3p hsa-miR-1250-3p hsa-miR-125a-3p hsa-miR-1267 hsa-miR-129-5p hsa-miR-1290 hsa-miR-1304-3p hsa-miR-130a-3p hsa-miR-130b-3p hsa-miR-130b-5p hsa-miR-132-3p hsa-miR-1468-3p hsa-miR-146a-5p hsa-miR-150-5p hsa-miR-153-5p hsa-miR-17-5p hsa-miR-1827
hsa-miR-183-5p hsa-miR-186-3p hsa-miR-1909-3p hsa-miR-192-5p hsa-miR-203b-3p hsa-miR-204-5p hsa-miR-20a-5p hsa-miR-20b-5p hsa-miR-211-5p hsa-miR-212-3p hsa-miR-214-5p hsa-miR-215-5p hsa-miR-216a-5p hsa-miR-218-1-3p hsa-miR-24-3p hsa-miR-26b-5p hsa-miR-301a-3p hsa-miR-301b-3p hsa-miR-302a-3p hsa-miR-302b-3p hsa-miR-302c-3p hsa-miR-302d-3p hsa-miR-302e hsa-miR-3074-5p hsa-miR-3119
hsa-miR-3135b hsa-miR-3149 hsa-miR-3165 hsa-miR-3167 hsa-miR-3187-3p hsa-miR-3194-3p hsa-miR-3202 hsa-miR-335-5p hsa-miR-3652 hsa-miR-3663-5p hsa-miR-3666 hsa-miR-367-5p hsa-miR-3675-3p hsa-miR-3680-5p hsa-miR-3685 hsa-miR-370-3p hsa-miR-372-3p hsa-miR-373-3p hsa-miR-378a-5p hsa-miR-383-3p hsa-miR-384 hsa-miR-3929 hsa-miR-3934-5p hsa-miR-4284 hsa-miR-4292
hsa-miR-4295 hsa-miR-4308 hsa-miR-431-5p hsa-miR-4324 hsa-miR-4327 hsa-miR-4329 hsa-miR-4423-5p hsa-miR-4430 hsa-miR-4434 hsa-miR-4435 hsa-miR-4478 hsa-miR-4516 hsa-miR-4524a-3p hsa-miR-4531 hsa-miR-4533 hsa-miR-454-3p hsa-miR-4635 hsa-miR-4649-3p hsa-miR-4680-5p hsa-miR-4684-5p hsa-miR-4701-5p hsa-miR-4731-5p hsa-miR-4753-3p hsa-miR-4755-3p hsa-miR-4755-5p
hsa-miR-4763-3p hsa-miR-4768-5p hsa-miR-4772-3p hsa-miR-4790-3p hsa-miR-4797-5p hsa-miR-4802-3p hsa-miR-485-5p hsa-miR-490-3p hsa-miR-5004-3p hsa-miR-5006-3p hsa-miR-5007-5p hsa-miR-501-3p hsa-miR-502-3p hsa-miR-504-3p hsa-miR-5089-5p hsa-miR-512-3p hsa-miR-5197-5p hsa-miR-519d-3p hsa-miR-520a-3p hsa-miR-520b-3p hsa-miR-520c-3p hsa-miR-520d-3p hsa-miR-520e-3p hsa-miR-520g-3p hsa-miR-520h
hsa-miR-526b-3p hsa-miR-544b hsa-miR-548ae-3p hsa-miR-548ah-3p hsa-miR-548aj-3p hsa-miR-548aj-5p hsa-miR-548am-3p hsa-miR-548aq-3p hsa-miR-548aw hsa-miR-548c-3p hsa-miR-548f-5p hsa-miR-548g-5p hsa-miR-548j-3p hsa-miR-548s hsa-miR-548x-3p hsa-miR-548x-5p hsa-miR-552-3p hsa-miR-5589-5p hsa-miR-5691 hsa-miR-5693 hsa-miR-5703 hsa-miR-588 hsa-miR-6079 hsa-miR-6131 hsa-miR-619-5p
hsa-miR-623 hsa-miR-627-3p hsa-miR-628-5p hsa-miR-640 hsa-miR-6501-5p hsa-miR-6506-5p hsa-miR-651-3p hsa-miR-6512-3p hsa-miR-6514-3p hsa-miR-665 hsa-miR-6716-5p hsa-miR-6720-5p hsa-miR-6722-3p hsa-miR-6747-3p hsa-miR-6750-3p hsa-miR-6759-3p hsa-miR-6771-3p hsa-miR-6778-3p hsa-miR-6783-5p hsa-miR-6790-3p hsa-miR-6791-5p hsa-miR-6796-3p hsa-miR-6805-3p hsa-miR-6808-5p hsa-miR-6811-3p
hsa-miR-6817-3p hsa-miR-6821-3p hsa-miR-6832-3p hsa-miR-6833-3p hsa-miR-6847-3p hsa-miR-6873-3p hsa-miR-6880-5p hsa-miR-6884-5p hsa-miR-6890-3p hsa-miR-6893-3p hsa-miR-6893-5p hsa-miR-7107-5p hsa-miR-7110-3p hsa-miR-7113-3p hsa-miR-7151-3p hsa-miR-7152-5p hsa-miR-7158-3p hsa-miR-7160-5p hsa-miR-7162-3p hsa-miR-744-3p hsa-miR-764 hsa-miR-767-5p hsa-miR-7850-5p hsa-miR-7851-3p hsa-miR-7977
hsa-miR-8070 hsa-miR-8071 hsa-miR-876-5p hsa-miR-924 hsa-miR-93-5p hsa-miR-940
